Organism: Mus musculus
Source: Gene Ontology annotations
Aspect: biological process
Evidence codes: IEA electronic annotation; ISO sequence orthology

Genes annotated directly (1):
- Havcr2 (hepatitis A virus cellular receptor 2): involved in, IEA; ISO

GO term: negative regulation of granulocyte colony-stimulating factor production
Any process that stops, prevents, or reduces the frequency, rate, or extent of production of granulocyte colony stimulating factor.
Identifier: GO:0071656
Synonyms: negative regulation of colony stimulating factor 3 (granulocyte) production; negative regulation of CSF3 production; negative regulation of filgrastim production; negative regulation of G-CSF production; negative regulation of granulocyte colony stimulating factor production; negative regulation of lenograstim production
Parent terms: is a regulation of granulocyte colony-stimulating factor production; is a negative regulation of macrophage colony-stimulating factor production
Regulates: negatively regulates granulocyte colony-stimulating factor production
